Curated Gene Ontology annotations of one organism
Evidence codes: IDA direct assay; ISS sequence or structural similarity

iron ion binding (molecular function, GO:0005506)
- PxFerHCH (Ferritin heavy chain): enables, IDA PMID:31276235

Golgi apparatus (cellular component, GO:0005794)
- PxFerHCH: located in, ISS

extracellular region (cellular component, GO:0005576)
- PxFerHCH: located in, ISS

Organism: Papilio xuthus
